PMC7192829 F2
Homo sapiens, Enrichr library PFOCR Pathways 2023

Study: PMC7192829
Set type: genes read from a pathway figure of a published paper
Resource: https://pfocr.wikipathways.org/

Genes (9):
- VDR (vitamin D receptor)
- CYP27B1 (cytochrome P450 family 27 subfamily B member 1)
- TFEB (transcription factor EB)
- TLR1 (toll like receptor 1)
- TLR8 (toll like receptor 8)
- MTOR (mechanistic target of rapamycin kinase)
- NR1I3 (nuclear receptor subfamily 1 group I member 3)
- CA1 (carbonic anhydrase 1)
- TLR2 (toll like receptor 2)
